# ZNF761 (zinc finger protein 761)

Organism: Homo sapiens
Source: ChEA3 tissue library, skin
Content: genes co-expressed with the factor in samples of this tissue

Co-expressed genes (300):
RP11-244H18.4, PIGCP2, MAPK1IP1L, STMN1P2, VN2R19P, DASS-23B5.2, AC004066.2, SNRPCP6, PAFAH1B2, THRAP3, AF241726.2, FABP5P10, RP11-777B9.1, TMEM169, TXNDC2, SKIL, FLT1P1, CAPZA1, LSM12, FAM228A, SKA2, AC007618.3, NBPF17P, CALM2P3, SYNJ2BP,
CNOT9, C6orf62, RP11-193H5.2, RPS10P2, SRSF6, SKA2P1, DDAH1, CENPK, PSME2P2, ATCAY, SUGT1, GDI2P1, SDHD, KCNC2, LILRA2, PRDX3, CALM2, KRT18P46, HNRNPA1P57, TERF1P5, ZNG1B, KCTD19, SUB1P3, SVOP, RP11-40G16.1,
MOB1A, EIF4EP2, DCUN1D4, ATP5MFP3, RPL3P12, RP11-368J21.3, CSNK1A1, COX6CP12, GAPDHP58, RMDN1, RP11-428G5.1, PDILT, NPM1P5, GAPDHP72, TWSG1, ACTG1P9, TOR1AIP2, RPL21P4, SKP1, MIER1, RP11-690D19.1, ZNF486, ANP32E, EIF2S3, NLRP12,
DNAJC3, CHP1, MISO1, AC009502.1, SYNPO2L, SPCS2P4, AK6, BMS1P16, SPTLC1P4, NOS2P3, ACOXL, RPS6P20, RP11-697H9.5, CNEP1R1, GTF2A2, NDUFV2P1, PRELID3BP1, CACUL1, ACTG1P11, ACTG1P2, PPP2R5C, RP1-49C23.1, SDHAF4, CEACAM22P, RIMKLA,
RP11-12M9.4, AP006285.1, AP006285.2, AXL, AC013429.5, RPL3P5, PDE6B, RP11-111F16.2, NAP1L6P, CTTN, CH17-12M21.1, RP11-480I12.9, DYNLL1P1, EMC4, PDCD6IPP2, SH2D6, U40455.1, CRTAM, APOC1P1, AC016712.1, VENTX, CIROZ, ADAM29, AC110926.4, BIRC5,
KPNA6, PGAM1P4, NPM1P32, GP2, RP11-479A21.1, CAMK2D, NYAP2, BCAT1, LIX1L, EEF1A1P8, ANKRD40, RP11-809N15.3, SDCBPP3, ZNF253, RP1-40G4P.1, RSPH10B2, CYP3A43, RP11-793I11.1, CTB-134H23.3, ADRA1A, POLN, ZFR2, TRIP4, EIF4A1P11, PRELID3B,
HMGB1P9, PTTG2, RP3-469D22.1, HMGN1P18, RP11-481K16.2, TTC39C, AEBP2, DPH3, ANXA2P1, GLRA3, IYD, PCDH11X, RP11-58E21.1, RP11-66N5.2, RPSAP38, FDPSP5, PSMA4, ARF6, SEC22B, AC073551.1, TAF9, TLCD3B, TPI1P3, CTC-487M23.8, EXOC3L2,
NLRP8, RP11-665C16.9, PLA2G2C, NOTO, CTD-2224J9.4, RP11-229P13.2, SAR1A, PFN1P4, HSPE1P9, POMP, RP11-260N14.1, PNLIPP1, ZNF605, RPL5P10, HSP90AA6P, MORF4L1, ZNF813, NPM1P34, RP11-234B24.6, MTPAP, RP11-701I24.1, TMEM33, ATP1A4, PIP4K2A, ARHGDIG,
NR5A2, OTUD6A, ZNF20, RP11-169K16.8, ATG12, MARCKS, RP11-389C8.1, CATIP, AC139143.2, SLC22A11, ZNF286A, RP11-288E14.2, ZNF620, CTD-2014B16.1, RP11-34P1.1, HMGN2P17, RP11-484D4.3, PRAM1, NUDT19, ZNF969P, SRP9, CNBD2, MGAT4EP, TMSB15B, CCDC200,
GAPDHP1, ACTG1P21, TBC1D27P, PABPC1P11, HNRNPA1P38, LRRC37A5P, BAG4, MRPL32, NPM1P18, HSPA8P1, CTD-3107M8.2, CFAP97D1, TXLNA, ARPC3P1, IAH1, BICC1, RPS20P15, KLRC1, HPF1, SSX2IP, TMEM266, RHBG, CTD-2521M24.4, KCNG4, SLC39A9,
HMGB1P38, NANOGP1, C17orf75, AC005176.2, PBOV1, ISCA2, AGXT, LRRC36, RP11-57G10.1, ZNF880, RPL5P17, CCDC198, SIGLEC11, RSU1P2, HNRNPA3P7, ZBTB3, DPYSL2, SLIRP-OT1, ANXA2P3, RPS27P15, TBL1XR1, RP11-134K13.2, SEPTIN7, ACTBP14, FLJ42102,
TLR10, PRTFDC1, PDE4C, HNRNPA1P28, MEI1, SLC12A3, NPM1P22, CTB-167G5.6, ELOCP29, RP11-64K7.1, MARCKSL1P2, PLEKHD1, HMGB1P39, BECN2, RP11-208P4.1, EIF2S1, ZNF90, RP11-9D8.1, RBMS3, SLC25A21, DERL2, TMEM191C, RP11-553P9.1, NOL9, VSIG1
